# negative regulation of gene expression (GO:0010629)

Organism: Saccharomyces cerevisiae
Source: YeastEnrichr library GO Biological Process 2018
Set type: genes annotated to a Gene Ontology biological process

Genes (32):
- ASC1 (40S ribosomal protein RACK1 ASC1)
- CAF20 (Caf20p)
- CAF40 (CCR4-NOT core subunit CAF40)
- CDC28 (cyclin-dependent serine/threonine-protein kinase CDC28)
- CLA4 (serine/threonine protein kinase CLA4)
- DHH1 (DExD/H-box ATP-dependent RNA helicase DHH1)
- DIS3 (exosome catalytic subunit DIS3)
- EAF3 (Eaf3p)
- EAP1 (Eap1p)
- EBS1 (Ebs1p)
- ESA1 (NuA4 histone acetyltransferase complex catalytic subunit ESA1)
- HAP5 (Hap5p)
- MAP1 (methionine aminopeptidase MAP1)
- MOT1 (DNA-binding ATPase)
- MPT5 (Mpt5p)
- MRPL23 (mitochondrial 54S ribosomal protein uL13m MRPL23)
- NOT3 (CCR4-NOT core subunit NOT3)
- NOT5 (CCR4-NOT core subunit NOT5)
- NPL3 (mRNA-binding protein NPL3)
- POP2 (CCR4-NOT core DEDD family RNase subunit POP2)
- PUF4 (Puf4p)
- PUF6 (Puf6p)
- RPL16A (60S ribosomal protein uL13 RPL16A)
- RPL16B (60S ribosomal protein uL13 RPL16B)
- SAS2 (histone acetyltransferase)
- SAS3 (histone acetyltransferase)
- SBP1 (Sbp1p)
- SKM1 (putative serine/threonine protein kinase SKM1)
- SNF1 (AMP-activated serine/threonine-protein kinase catalytic subunit SNF1)
- SSD1 (mRNA-binding translational repressor SSD1)
- STE20 (mitogen-activated protein kinase kinase kinase kinase STE20)
- VTS1 (Vts1p)
